osteomalacia
Mus musculus, Mouse Genome Informatics, Mammalian Phenotype annotations of single-gene genotypes

gradual softening and bending of the bones due to failure of osteoid tissue to calcify as a result of vitamin D deficiency or renal tubular dysfunction

Identifier: MP:0009445
Synonyms: adult rickets; late rickets; rachitis tarda
Parent terms: is a abnormal bone mineralization

Genes whose perturbation gives this phenotype (8):
- Fgf23 (fibroblast growth factor 23): Fgf23<tm1.1Kew>/Fgf23<tm1.1Kew> PMID:22006328
- Phex (phosphate regulating endopeptidase homolog, X-linked): Phex<Hyp>/Y PMID:18172553; Phex<Hyp>/Y PMID:14751570; Phex<Hyp>/Phex<+> PMID:14751570; 4 more
- Ano6 (anoctamin 6): Ano6<tm1Avor>/Ano6<tm1Avor> PMID:22936354
- Dmp1 (dentin matrix protein 1): Dmp1<tm1Mis>/Dmp1<tm1Mis> PMID:17033621
- Snx10 (sorting nexin 10): Snx10<tm1a(EUCOMM)Raba>/Snx10<tm1a(EUCOMM)Raba> PMID:25811986
- Gy (gyro deletion region): Gy/Y PMID:3460077
- Phospho1 (phosphatase, orphan 1): Phospho1<m1Jlm>/Phospho1<m1Jlm> PMID:20684022
- Cyp27b1 (cytochrome P450, family 27, subfamily b, polypeptide 1): Cyp27b1<tm1Star>/Cyp27b1<tm1Star> PMID:11416036
